# retinitis pigmentosa 84

Organism: Saccharomyces cerevisiae S288C
Source: Alliance of Genome Resources disease annotations
Evidence codes: IEA electronic annotation

A retinitis pigmentosa characterized by onset of night blindness between ages 3 and 4 years and complete blindness as early as age 7 that has material basis in homozygous or compound heterozygous mutation in the DHX38 gene on chromosome 16q22.2.

Associated genes (1):
- PRP16 (DEAH-box RNA helicase PRP16): implicated via orthology, IEA based on DHX38 (Hsa)

Identifier: DOID:0112141
Synonyms: DHX38-RELATED CONDITION; RP84
Parent terms: is a autosomal recessive disease; is a retinitis pigmentosa
